# RPL30P4

Organism: Homo sapiens
Source: miEAA, NPInter mature

microRNAs (7):
hsa-miR-134-5p hsa-miR-145-3p hsa-miR-199a-5p hsa-miR-199b-5p hsa-miR-219a-5p hsa-miR-3118 hsa-miR-5195-3p
